Gaucher's disease type I
Rattus norvegicus, Alliance of Genome Resources disease annotations

A Gaucher's disease characterized by absence of primary central nervous system involvement that has material basis homozygous or compound heterozygous mutation in the GBA1 gene on chromosome 1q22.

Identifier: DOID:0110957
Synonyms: Gaucher's disease, type 1; Gaucher disease, noncerebral juvenile; Gaucher disease, non neuronopathic form; Gaucher disease type 1; Gaucher disease, type I; GD1
Parent terms: is a Gaucher's disease
Evidence codes: IEA electronic annotation

Associated genes (1):
- Gba1 (glucosylceramidase beta 1): implicated via orthology, IEA based on GBA1 (Hsa), Gba1 (Mmu)
